SAMD9 (Homo sapiens): relations recorded in curated interaction databases

SAMD9 interacts with CDKN2A (IntAct) [PMID 34591642]; DUXAP9 (BioGRID) [PMID 30515972]; EEA1 (IntAct) [PMID 24029230]; EOGT (IntAct/BioGRID) [PMID 26496610]; EZH2 (BioGRID) [PMID 36517590]; FNDC5 (BioGRID) [PMID 33961781]; IFI16 (BioGRID) [PMID 31665637]; KARS1 (BioGRID) [PMID 26344197]; MAGEA9 (BioGRID) [PMID 33961781]; MAGEA9B (BioGRID) [PMID 33961781]; METTL13 (BioGRID) [PMID 35831314]; NARS2 (BioGRID) [PMID 35831314]; PFKP (BioGRID) [PMID 26344197]; RSRP1 (IntAct/BioGRID) [PMID 26496610]; SHMT2 (BioGRID) [PMID 22658674]; SMARCC1 (BioGRID) [PMID 26344197]; SMARCC2 (BioGRID) [PMID 26344197]; SRRT (BioGRID) [PMID 33961781]; SYMPK (BioGRID) [PMID 29395067]; TPT1 (BioGRID) [PMID 26344197]; TRAPPC13 (IntAct/BioGRID) [PMID 26496610]; TRIM67 (BioGRID) [PMID 36215168]; WTAP (IntAct/BioGRID) [PMID 29507755].